Organism: Saccharomyces cerevisiae
Source: YeastEnrichr library GO Biological Process 2018
Set type: genes annotated to a Gene Ontology biological process

Genes (10):
SLF1, AEP1, PPH21, MTQ2, PPH22, SLH1, YOR302W, TPD3, PUF6, CDC123

Gene set: posttranscriptional regulation of gene expression (GO:0010608)
